# HOXA11 (homeobox A11)

Organism: Homo sapiens
Source: ChEA3 tissue library, cervix
Content: genes co-expressed with the factor in samples of this tissue

Co-expressed genes (300):
HOXA10, CARHSP1, FTCD, MARCHF8, ZFTA, ZSWIM9, AC010091.1, GCOM1, CCDC85A, DEXI, YPEL3, OS9, MYL6B, CACNA1C, SHC3, RUNX1T1, SNRK, NOP53, GOLM2, TGFBR3L, ORAI3, MLEC, TMEM200C, PEG3, JAZF1,
TTLL1, STON1-GTF2A1L, PTPRD, TMEM26, RP11-632K20.2, MRGPRF, CFAP410, POLDIP2, TRO, GRAMD2B, HMGB3P20, FADD, TMEM98, SYT9, NXF4, KCNJ8, BMP8A, ZNF275, HOXA6, PABPC5, CDK3, ARL6IP4, LMNTD2, HLA-H, CBR3,
HOXA7, PINK1, SORBS3, MAZ, RASGRF2, KCNMA1, SLC1A7, ADGRL3, ARHGEF25, AF001550.9, FAM86B2, CYP2U1, PGM5, THAP3, PPFIA2, RP11-551L14.8, LDB2, RP13-608F4.5, TEN1, SPNS1, RP11-456N14.6, ATE1OSP, HOXA9, DPT, HCG4P7,
UNC119B, FAM228A, GOLGA8VP, TEX14BP, FSTL5, ST7, ZNF32, RP11-10K17.3, SKOR1, ISL1, PODN, KLF17P2, OVCA2, ILK, OR2A9P, RP11-815J4.6, SERTM2, RP11-566K19.5, DDIT4L, CPO, DHRS4, AC240274.1, ERMAP, SULT1A2, VPS51,
RAI2, KCNE2, SELENON, LCNL1, CACNA1H, TMEM132B, SEMA5A, RP11-51F16.9, SSPN, LRRC32, CDRT15P1, SCN2A, LAMA2, NCAM1, THSD7A, HSD17B6, RP11-248C1.3, ST6GALNAC6, RPL13AP25, HLA-K, LIAT1, PRKG1, RAB3A, LARP6, NEFL,
CLEC3B, PLP1, SLC25A1P5, ABCB4, CCDC181, ZNRF2P2, PPIEL, SCN3A, AMD1P1, ADCY4, CHL1, RP11-903H12.5, TMEM229A, TSPAN11, ZNF423, TRIL, SEMA6A, NRN1L, SERGEF, SORD, LRRC37A6P, FGF10, MRPS6, HOXA10-HOXA9, ASXL3,
IQSEC3, IRS4, SPDYE12, DAAM2, BET1L, SLC5A9, GDF7, ZNF710, CLVS2, LGR5, SVIL2P, C1QTNF9B, HAND2, AGAP2, DCHS1, RNASE4, ALX3, XXBAC-BPG181B23.6, AC011043.1, HSD11B2, APOD, PTCHD3P1, AC012314.1, AC012314.2, AC012314.3,
AC012314.4, AC012314.5, AC012314.6, ATOSA, C1QTNF3-AMACR, RP11-335G20.7, HOXB7, GFER, AK1, TRHDE, BTNL10P, CELF6, OAZ2, OR2C3, RP4-777O23.3, RP3-465N24.5, C1QTNF7, ATF7, FOXN3, ZDHHC4, IGSF22, PPP1R9B, RMDN2, LMOD1, RGS8,
FXYD1, FER1L6, SBSN, BBOF1, OR8T1P, VSTM4, C6orf47, PRICKLE2, FAM90A26, BAALC, SLC24A3, CHIA, CTC-459F4.6, DNAJC4, KCTD16, CRISP3, ZCCHC12, AC010547.9, TBC1D14, LA16C-306E5.2, KDM8, ARSL, IRAG1, SNRPCP3, RP11-136C24.3,
RP4-631H13.6, GPR146, ANKRD20A9P, USP30, SMPDL3B, C3orf80, SPON1, CCDC80, ESRRAP2, CDRT15, RAB1B, DRICH1, RPL23AP49, NAA60, RP11-403F21.4, CTD-2575K13.6, ANKRD35, CD177, WFIKKN2, RP11-464D20.2, PRPF31, ZCCHC18, KIZ, ZP3RP, RP11-141C7.5,
ZNF137P, RP11-55J15.2, PI16, RIOX1, C16orf46, DIRC3, DES, PARP16, AC027682.1, FAM187A, IGSF5, ZNF57, SRD5A3, CYP4F35P, HSD3B1, RP11-894J14.5, WASHC2A, TUBA1A, HNRNPCP2, DPY19L2, IFITM4P, EVX1, ACTA2, RPL13, GLUD2,
ERLEC1P1, CDIPTOSP, RP11-748H22.1, CYP4F12, ANTXRL, CD27, TBC1D2B, RP11-134G8.6, PPP1R2, RPTN, SNCAIP, ANKFN1, RP11-23J9.6, CILP, RIMBP2, LA16C-60H5.7, AP003419.11, SMIM10L2B, CTD-2574D22.6, TGFB3, AC018804.6, RP11-611L7.2, ALDOB, TEX26, RP11-795F19.5
